Organism: Rattus norvegicus
Source: Alliance of Genome Resources disease annotations
Evidence codes: IEA electronic annotation

Associated genes (12):
- H2-m10.6l (histocompatibility 2, M region locus 10.6 like): implicated via orthology, IEA based on HLA-B (Hsa)
- Ifng (interferon gamma): marker via orthology, IEA based on IFNG (Hsa)
- RT1-A1 (RT1 class Ia, locus A1): implicated via orthology, IEA based on HLA-B (Hsa)
- RT1-A2 (RT1 class Ia, locus A2): implicated via orthology, IEA based on HLA-B (Hsa)
- RT1-CE1 (RT1 class I, locus1): implicated via orthology, IEA based on HLA-B (Hsa)
- RT1-CE11 (RT1 class I, locus CE11): implicated via orthology, IEA based on HLA-B (Hsa)
- RT1-CE14 (RT1 class I, locus CE14): implicated via orthology, IEA based on HLA-B (Hsa)
- RT1-CE16 (RT1 class I, locus CE16): implicated via orthology, IEA based on HLA-B (Hsa)
- RT1-CE2 (RT1 class I, locus CE2): implicated via orthology, IEA based on HLA-B (Hsa)
- RT1-M10-ps4 (RT1 class I, locus M10, pseudogene 4): implicated via orthology, IEA based on HLA-B (Hsa)
- RT1-M2 (RT1 class Ib, locus M2): implicated via orthology, IEA based on HLA-B (Hsa)
- RT1-S3 (RT1 class Ib, locus S3): implicated via orthology, IEA based on HLA-B (Hsa)

Disease: acute retinal necrosis syndrome
Mild to fulminant necrotizing vaso-occlusive retinitis associated with a high incidence of retinal detachment and poor vision outcome.
Identifier: DOID:3611
Synonyms: acute retinal necroses; acute retinal necrosis
Parent terms: is a retinitis
